# fibrochondrogenesis 1

Organism: Homo sapiens
Source: Rat Genome Database disease ontology annotations
Evidence codes: IAGP association of genotype and phenotype

A fibrochondrogenesis that is characterized by a flat midface with a small nose and anteverted nares, significant shortening of all limb segments but relatively normal hands and feet, and a small bell-shaped thorax with a protuberant abdomen and that has material basis in compound heterozygous mutation in the COL11A1 gene on chromosome 1p21.

Genes annotated directly (1):
- COL11A1 (collagen type XI alpha 1 chain): IAGP from ClinVar; IAGP from OMIM; IAGP from ClinVar PMID:17576681; 4 more

Identifier: DOID:0080672
Synonyms: FBCG1
Parent terms: is a autosomal recessive disease; is a fibrochondrogenesis
